Disease: autosomal recessive nonsyndromic deafness
Species: Mus musculus
Database: Rat Genome Database disease ontology annotations
Description: A nonsyndromic deafness characterized by an autosomal recessive inheritance mode.
Identifier: DOID:0050565
Synonyms: autosomal recessive deafness; AUTOSOMAL RECESSIVE NON-SYNDROMIC SENSORINEURAL DEAFNESS TYPE DFNB; NON-SYNDROMIC AUTOSOMAL RECESSIVE HEARING LOSS
Parent terms: is a nonsyndromic deafness; is a autosomal recessive disease; is a sensorineural hearing loss
Child terms with annotated genes: autosomal recessive nonsyndromic deafness 125 (1); autosomal recessive nonsyndromic deafness 122 (1); autosomal recessive nonsyndromic deafness 123 (1); autosomal recessive nonsyndromic deafness 117 (1); autosomal recessive nonsyndromic deafness 119 (1); autosomal recessive nonsyndromic deafness 120 (1); autosomal recessive nonsyndromic deafness 121 (1); autosomal recessive nonsyndromic deafness 124 (1); autosomal recessive nonsyndromic deafness 106 (2); autosomal recessive nonsyndromic deafness 107 (1); autosomal recessive nonsyndromic deafness 108 (1); autosomal recessive nonsyndromic deafness 101 (1); autosomal recessive nonsyndromic deafness 102 (1); autosomal recessive nonsyndromic deafness 103 (1); autosomal recessive nonsyndromic deafness 104 (2); autosomal recessive nonsyndromic deafness 12 (3); autosomal recessive nonsyndromic deafness 15 (1); autosomal recessive nonsyndromic deafness 16 (1); autosomal recessive nonsyndromic deafness 18A (2); autosomal recessive nonsyndromic deafness 18B (1); autosomal recessive nonsyndromic deafness 1A (4); autosomal recessive nonsyndromic deafness 1B (2); autosomal recessive nonsyndromic deafness 2 (1); autosomal recessive nonsyndromic deafness 21 (1); autosomal recessive nonsyndromic deafness 22 (1); autosomal recessive nonsyndromic deafness 23 (1); autosomal recessive nonsyndromic deafness 24 (1); autosomal recessive nonsyndromic deafness 25 (1); autosomal recessive nonsyndromic deafness 26 (1); autosomal recessive nonsyndromic deafness 28 (3); autosomal recessive nonsyndromic deafness 29 (1); autosomal recessive nonsyndromic deafness 3 (4); autosomal recessive nonsyndromic deafness 30 (1); autosomal recessive nonsyndromic deafness 31 (1); autosomal recessive nonsyndromic deafness 32 (1); autosomal recessive nonsyndromic deafness 35 (1); autosomal recessive nonsyndromic deafness 36 (1); autosomal recessive nonsyndromic deafness 37 (1); autosomal recessive nonsyndromic deafness 39 (1); autosomal recessive nonsyndromic deafness 4 (8); autosomal recessive nonsyndromic deafness 42 (1); autosomal recessive nonsyndromic deafness 44 (1); autosomal recessive nonsyndromic deafness 48 (1); autosomal recessive nonsyndromic deafness 49 (1); autosomal recessive nonsyndromic deafness 53 (1); autosomal recessive nonsyndromic deafness 59 (1); autosomal recessive nonsyndromic deafness 6 (1); autosomal recessive nonsyndromic deafness 61 (1); autosomal recessive nonsyndromic deafness 63 (1); autosomal recessive nonsyndromic deafness 66 (1); autosomal recessive nonsyndromic deafness 67 (1); autosomal recessive nonsyndromic deafness 68 (1); autosomal recessive nonsyndromic deafness 7 (2); autosomal recessive nonsyndromic deafness 70 (1); autosomal recessive nonsyndromic deafness 74 (1); autosomal recessive nonsyndromic deafness 76 (1); autosomal recessive nonsyndromic deafness 77 (1); autosomal recessive nonsyndromic deafness 79 (1); autosomal recessive nonsyndromic deafness 8 (1); autosomal recessive nonsyndromic deafness 84A (1)
Evidence codes: IAGP association of genotype and phenotype; ISO sequence orthology

Genes annotated directly (26):
- Adgrv1 (adhesion G protein-coupled receptor V1): ISO from ClinVar PMID:25741868
- Atp6v1b1 (ATPase, H+ transporting, lysosomal V1 subunit B1): IAGP from MouseDO
- Bsnd (barttin CLCNK type accessory beta subunit): ISO from ClinVar PMID:11734858
- Cdh23 (cadherin related 23 (otocadherin)): ISO from ClinVar PMID:11090341; ISO PMID:17850630
- Dysf (dysferlin): ISO from ClinVar PMID:28492532
- Eps8 (EGFR pathway substrate 8): ISO from ClinVar PMID:25741868
- Fmn1 (formin 1): ISO from ClinVar PMID:25741868
- Gjb2 (gap junction protein, beta 2): ISO from ClinVar PMID:10204859
- Ildr1 (immunoglobulin-like domain containing receptor 1): ISO from ClinVar PMID:21255762
- Lhfpl5 (lipoma HMGIC fusion partner-like 5): ISO from ClinVar PMID:16459341
- Mpzl2 (myelin protein zero-like 2): ISO from ClinVar PMID:25741868
- Msrb3 (methionine sulfoxide reductase B3): ISO from ClinVar PMID:25741868
- Myo15a (myosin XVA): ISO from ClinVar PMID:25373420
- Myo7a (myosin VIIA): ISO from ClinVar PMID:10094549
- Otoa (otoancorin): ISO from ClinVar PMID:24033266
- Otof (otoferlin): IAGP PMID:17967520; ISO from ClinVar PMID:12525542
- Pdzd7 (PDZ domain containing 7): ISO from ClinVar PMID:20440071
- Pjvk (pejvakin): ISO from ClinVar PMID:17301963
- Ptprq (protein tyrosine phosphatase receptor type Q): ISO from ClinVar PMID:25741868
- Slc26a4 (solute carrier family 26, member 4): ISO from ClinVar PMID:10874637
- Tmc1 (transmembrane channel-like gene family 1): ISO from ClinVar PMID:11850618
- Tmie (transmembrane inner ear): ISO from ClinVar PMID:30311386
- Tmprss3 (transmembrane protease, serine 3): ISO from ClinVar PMID:11137999
- Triobp (TRIO and F-actin binding protein): ISO from ClinVar PMID:24033266
- Ush1c (USH1 protein network component harmonin): ISO from ClinVar PMID:10973247
- Ush1g (USH1 protein network component sans): ISO from ClinVar PMID:25741868

Genes annotated directly: ISO from ClinVar (11):
Clic5 Espn Gipc3 Gpsm2 Grxcr1 Marveld2 Myo6 Otog Pcdh15 Togaram2 Tprn

Further genes annotated to more specific terms (71):
mt-Tl1, Myo3a, Minar2, Adcy1, Kifbp, Otogl, Coq8a, Ror1, Cldn9, Tspear, Slc17a8, Slc26a5, Bdp1, Gjb3, Gjb6, Gpr156, Atp2b2, Tmtc4, Col11a2, Pkhd1l1, Foxi1, Kcnj10, Tbc1d24, Strc, Eps8l2,
Grap, Ceacam16, Rdx, Rai1, Pax3, Coch, Kars1, Serpinb6a, Slc52a2, Gm17455, Syne4, Ripor2, Pnpt1, Trio, Diaph1, H1f4, Loxhd1, Met, Elmod3, Esrrb, Tomt, Afg2b, Ppip5k2, Grxcr2, Tecta,
Cep135, Cabp2, Hgf, S1pr2, Coasy, Whrn, Nars2, Lmna, Dcdc2a, Gab1, Esrp1, Cryl1, Wbp2, Cdc14a, Cib2, Tmem132e, Spns2, Gas2, Cldn14, Clrn2, Stx4a
